Compounds and their targets, Probes & Drugs
Organism: Homo sapiens

PD224871: BTK (covalent; biochemical pActivity 7.75; cellular pActivity 7.75)
PD235084: BTK (covalent; biochemical pActivity 7.76)
PD225077: BTK (covalent; biochemical pActivity 7.77)
PD224891: BTK (covalent; biochemical pActivity 7.77; cellular pActivity 7.77)
PD235441: BTK (covalent; biochemical pActivity 7.77; cellular pActivity 7.77)
PD135160: BTK (covalent; biochemical pActivity 7.77; cellular pActivity 7.78); LYN (covalent; biochemical pActivity 8.81; cellular pActivity 8.81)
PD137728: BTK (covalent; biochemical pActivity 7.79)
PD235090: BTK (covalent; biochemical pActivity 7.79)
PD235449: BTK (covalent; biochemical pActivity 7.7; cellular pActivity 7.7)
PD137739: BTK (covalent; biochemical pActivity 7.8)
PD139109: BTK (covalent; biochemical pActivity 7.8)
PD234697: BTK (covalent; biochemical pActivity 7.81)
PD138968: BTK (covalent; biochemical pActivity 7.82)
PD235443: BTK (covalent; biochemical pActivity 7.82; cellular pActivity 7.82)
PD224439: BTK (covalent; biochemical pActivity 7.83)
PD224935: BTK (covalent; biochemical pActivity 7.83; cellular pActivity 7.83)
PD224937: BTK (covalent; biochemical pActivity 7.83; cellular pActivity 7.83)
PD225136: BTK (covalent; biochemical pActivity 7.84)
PD169860: BTK (covalent; biochemical pActivity 7.85; cellular pActivity 7.85)
PD235464: BTK (covalent; biochemical pActivity 7.85; cellular pActivity 7.85)
PD137969: BTK (covalent; biochemical pActivity 7.87; cellular pActivity 7.12)
PD224853: BTK (covalent; biochemical pActivity 7.88; cellular pActivity 7.88)
PD136925: BTK (covalent; biochemical pActivity 7.89)
PD137699: BTK (covalent; biochemical pActivity 7.89)
PD235460: BTK (covalent; biochemical pActivity 7.8; cellular pActivity 7.8)
PD224408: BTK (covalent; biochemical pActivity 7.91)
PD137988: BTK (covalent; biochemical pActivity 7.92)
PD225076: BTK (covalent; biochemical pActivity 7.92)
PD224445: BTK (covalent; biochemical pActivity 7.93)
PD225124: BTK (covalent; biochemical pActivity 7.95)
PD235117: BTK (covalent; biochemical pActivity 7.95)
PD224855: BTK (covalent; biochemical pActivity 7.95; cellular pActivity 7.95)
PD137744: BTK (covalent; biochemical pActivity 7.96)
PD138967: BTK (covalent; biochemical pActivity 7.96)
PD169908: BTK (covalent; biochemical pActivity 7.96; cellular pActivity 6.01)
PD224903: BTK (covalent; biochemical pActivity 7.97; cellular pActivity 7.97)
PD224925: BTK (covalent; biochemical pActivity 7.97; cellular pActivity 7.97)
PD224406: BTK (covalent; biochemical pActivity 8.04)
PD137975: BTK (covalent; biochemical pActivity 8.04; cellular pActivity 7.17)
PD169913: BTK (covalent; biochemical pActivity 8.05)
